# response to iron ion starvation

Organism: Mus musculus
Source: Gene Ontology annotations
Aspect: biological process
Evidence codes: IBA biological aspect of ancestor; IEA electronic annotation; ISO sequence orthology; ISS sequence or structural similarity

Any process that results in a change in state or activity of a cell or an organism (in terms of movement, secretion, enzyme production, gene expression, etc.) as a result of a starvation stimulus, deprivation of iron ion.

Genes annotated directly (3):
- Hfe (homeostatic iron regulator): involved in, IBA
- Eif2ak1 (eukaryotic translation initiation factor 2 alpha kinase 1): involved in, ISS; IEA; ISO
- Dele1 (DAP3 binding cell death enhancer 1): involved in, IEA; ISO

Identifier: GO:1990641
Parent terms: is a response to metal ion starvation
